Organism: Homo sapiens
Source: DoRothEA
Confidence scale: A (highest, curated) to E (lowest, predicted from motifs or co-expression)

Confidence C, positive mode of regulation (49):
APBB1IP, ARHGAP25, CACNB4, CCR7, CTSC, CYRIB, DENND1A, DMD, DOCK2, ELF1, FGGY, GSAP, IER5, IKZF1, IKZF3, IL1R1, IL1R2, KCNMA1, LAMC1, LAPTM5, MAP3K5, NABP1, NCOA1, NEK6, NFKB1,
NRCAM, PIK3AP1, PIK3R5, PITPNC1, PRKCB, PRKCH, PTPN2, RABGAP1L, RAPGEF1, RBM47, RHOH, RIN3, RIPOR2, RUNX1, SAMSN1, SLAMF1, ST3GAL1, ST6GAL1, ST7, STK10, TBXAS1, TNFRSF8, TRIM2, VOPP1

Transcription factor: BATF (basic leucine zipper ATF-like transcription factor)
